Transcription factor: FBH1 (AT1G35460) (part 2 of 2)
Species: Arabidopsis thaliana
Database: AGRIS AtRegNet

DAP-seq targets, PMID 27203113, continued:
VGD1, AT5G58880, BBX28, DL1, ARF6, AT3G21933, AT4G14460, AT4G23340, AT3G15640, AT2G24320, SUVH9, EML3, GSR2, AT3G07190, RPP27, TIR1, AT4G17610, AT2G21550, AT1G04090, AT4G24015, FTSH1, AT1G54880, CP1, AT3G07340, AT5G34945,
COR413IM1, AT4G22960, APG10, AT4G35670, RBP45A, KCS7, AT2G43220, PMSR1, SE, AT3G30715, AT3G05675, CYP706A4, AT1G70780, AT5G21280, AT4G04100, CBL9, AT5G61880, AT5G47350, LINC3, AT3G10020, LpxB, HAT14, AT5G66310, PHOT2, AT5G10730,
ACO2, NF-YC2, AT5G05320, SUVH4, UBQ10, EXT11, TFL2, VPS28-1, ELF4-L3, AT3G22136, PGSIP7, AT1G02210, AT3G59455, AT1G50760, MT2A, AT3G52742, AT5G57655, AT5G36960, AT1G27290, NF-YA3, FBA8, AT2G16385, OFP9, AT3G29037, NSP2,
ATRX, AT5G19630, PG2, AT4G01130, AT1G12620, Phox2, AVA-P4, AT5G20165, AT5G42203, NAXT1, RLP33, PIRL9, AT1G76878, AT2G14206, AT5G19130, AT1G73390, AT4G23500, PLL4, NRT1.8, AT2G06760, F8H, AT4G29030, AT1G15650, AT5G20260, AT3G06778,
AFO, CYP702A5, AT3G30510, DPA, AT2G40980, AT1G07860, AT1G27921, AT2G05294, HIPP21, AT3G54240, AT3G21380, AT4G25980, MS3, AT2G20470, AT3G10250, AT5G35200, IRX15, AT5G02811, AT2G23790, CDKD1;3, AT1G31485, AT1G67700, GAUT6, CYP91A2, AT3G06280,
PHYE, AT1G77810, AT5G22100, AT3G16040, AT4G36600, AT5G42760, PRK2A, SNL3, AT2G35605, AT5G27980, AT3G23660, ABCI18, FHY3, AT2G36470, AT3G18700, AT1G33200, AT3G45245, AT2G44578, AT2G41780, CPSRP54, AT3G09430, AT3G15980, IP5PII, AT5G20190, AT1G32700,
AT3G23645, YUC8, XTH9, AT5G53100, AT2G45850, IDD11, AT1G69526, IVD, AT1G29030, PHT1;3, CSN5B, ABCG35, BRCC36A, AT5G56840, AT1G06880, HAB2, AT4G21650, ZTL, RSH1, SERK5, AT5G21950, DOF2.4, AT5G65274, NPR1, AtkdsA1,
AT2G06480, CRK2, AT4G22860, TPP2, AT1G04140, OPT9, MAN5, AIR9, AT3G61660, AT5G42860, AT2G13705, AT5G46780, APR2, AT5G58450, CCR1, SCPL34, UBP23, AT1G47625, AT3G60286, AGP21, AT4G03945, AT2G19210, SIB1, FKF1, NAC101,
AT2G01250, POLGAMMA2, AT5G18255, AT5G20290, AT3G46400, AT2G39520, AT5G18550, AT2G18340, AT3G58890, AT4G23730, AT3G56230, AT5G03130, ABCB19, OTLD1, D27, GC2, CDPK9, AT1G12080, AT2G43180, IQD25, AT2G04305, AT3G54570, BZO1, CHX6A, RFC2,
AT5G02940, AT2G27430, AT3G45030, AT5G02435, UBC6, PUP1, CAX5, AT3G46960, ALD1, AT1G35340, AT1G36992, DJ1D, AT2G31080, TSF, AT2G15880, AT5G59990, RTFL2, AT4G24780, ATL43, MGT5, MEE8, AT4G18950, AT5G27920, AT1G02960, AT5G09672,
AT1G80690, EMB2743, EDA41, CIPK19, AT5G55790, PIMT1, MYBC1, AT4G09540, AT3G21300, AT3G02810, ATMND1, AT3G15430, AT5G54880, LUP5, AT5G24260, DREB2C, LAF1, AT5G53750, WRKY58, MIR834, NAC066, PEPC1, AT1G20875, AT4G16500, ACS8,
PIP5K2, emb2410, AT5G44290, AT1G72130, AT4G39060, AT1G63060, CCX4, AT2G35680, ADSS, SCPL9, AT5G08300, CYP76G1, AT3G52990, TRM19, AT1G36320, E2F3, AT5G51170, mMDH1, AT1G53380, AT4G00320, AT1G66920, HMA2, PDIL1-1, AT1G36927, AT2G20635,
AT3G45070, AT3G10530, MFP1, EHD2, AT4G12545, scpl33, RAE1, ABCC10, DIP2, MBD11, AT5G17780, GAUT7, chr31, AT3G61390, AT1G12020, AT2G38090, AT1G32670, MC2, AT1G15740, AT4G32330, AT1G03340, AT1G66190, ACR12, AT4G01516, AT3G48240,
GPP1, RHA1, AT3G21390, CAT2, ADPG1, AT5G57790, TBL45, AT2G45590, AT2G14846, AT2G25260, AT1G72900, FBS2, Pol{lambda}, IAA16, AT1G24256, AT3G13760, ARO4, EPF2, AT1G19290, AT3G22142, AT4G39680, TPS1, GATA2, AT2G16905, AT1G72510,
SNAP33, ALDH3I1, RLK902, AT5G52710, AGT3, TMK1, AT2G04045, AT1G05960, CAF1a, BES1, FaTA, AT1G74940, AT5G24490, AT3G14431, ERA1, GA20OX5, AT5G24318, AT3G22290, TLP3, AT4G14160, AT1G72410, RSL2, AT1G79720, AT2G35120, NRT1:2,
AT1G42520, AT1G22040, AGO2, AT1G73470, AT1G77480, AT3G08505, AT3G59470, AT2G05770, AT5G15320, AT5G62860, AT1G20270, AT2G43440, CHR5, AT3G23040, AT2G18540, ML5, AT3G47570, REF4, DCL1, AT3G29800, AHBP-1B, GCP4, AT5G24610, AT1G32920, AT3G19035,
AT1G24159, HCF243, AT3G23850, AT5G67340, AT2G39390, AT2G31800, AT2G15850, AT3G54790, AT3G02065, AT1G02350, WOX4, AT1G67620, PUB13, MIR846, AT3G56600, AT5G22320, AT1G53640, AT2G35170, MSRB2, GAE1, DRB5, AT1G23330, AT3G11490, AT1G28100, AT3G45800,
AT4G07940, AT4G06598, AIL7, SADHU10-1, AT2G34300, CALS1, AT1G29025, ACBP1, AT1G21000, AT3G47080, MLH3, WRKY42, NRPD1B, AT1G37180, FZL, PKR2, AT4G28405, ARP6, AT5G51190, AT2G04865, AT1G21940, bZIP6, AT1G77370, AT5G39590, AT2G28230,
AT1G23880, CUC3, AT4G11390, AT1G31760, AT1G48150, FUT4, AT5G37340, AT2G17064, NdhN, AHP2, HKT1, AT5G05190, AT5G39070, CSI1, AT5G26770, ATDOF4.2, AT1G17495, AT1G76870, AT4G29120, AT1G49100, GRH1, AT2G45940, AT5G02450, APT3, AT1G20760,
AT3G04490, DIN4, AT5G49170, AT5G23480, AT4G12115, AT1G53600, AT4G10655, AT5G19340, AT4G33310, AT5G66080, RHS17, CYCB1;4, TBL30, AT3G18870, AT5G43040, AT3G42656, IPT2, AT5G22720, IAA6, MIR169f, AT5G28830, AT1G70820, AT3G02690, PEPKR1, AT1G10820,
AT2G40130, MYB60, SUS3, AT1G74580, AT1G15757, LBD21, AT3G19120, AT5G41390, NET2C, AT1G60060, AT5G52815, GLIP4, AT1G58420, SAG20, AT1G64150, AT4G03200, LLG1, PME1, CYP71B6, AT1G36732, PKT4, PDIL2-2, UBQ7, AT2G41225, AT4G08530,
AT5G23550, AT4G08093, AT5G50190, AT4G05400, AT5G56975, PXN, AT1G77280, PMEI2, AT1G79510, AT1G60970, AT1G17350, ICU2, AT5G23900, AT2G34170, GRF6, MIR839, ATCOAE, AT2G38830, AT1G26761, ABCG43, AT5G53880, DEG3, AT5G38250, AT5G50315, AT5G54200,
AT2G15830, AT3G22160, AT5G52840, AT4G15860, ARR3, XND1, AT1G06260, RAP2.10, PUP14, AT1G34044, CCP3, KAB1, LOG6, AT3G51325, JAZ1, GAPC1, AT1G02020, AT5G10740, LCR1, CPT, HMGB2, AT2G32340, AT5G07675, ROL5, UGT71C4,
AT3G16270, AT3G46260, AT3G51000, AT4G30170, RALFL33, PDV1, AT1G04650, AT1G13448, AT1G10690, AT4G08090, MCM8, AT3G10015, GCD1, AT5G28642, AT2G18890, PUM20, SCO3, AT5G23840, AT3G27327, PK3, WAKL3, AT5G23760, AT5G60460, AT1G53935, AT3G58035,
NAC083, SDRB, Fes1B, RGLG4, AT5G64501, AT1G02420, AT4G10050, GDU5, AT4G38225, MEE47, AT1G11230, AT5G63930, EMB3011, NADP-ME1, RUS6, AT4G31420, AT4G21705, AT5G62280, CAT3, AT5G65550, UGE1, AT5G48800, CYCP1;1, AT2G45840, AT2G18580,
AT5G59930, AT1G36200, AT3G05741, AT4G00940, CID7, HOT5, AT1G01540, AT5G56480, AT1G09520, AT1G24485, AT1G42350, AT5G63180, AT5G13340, HB-7, AT2G14220, AT5G42223, ATTRX4, PUB38, PrfB3, AT1G77530, ASP3, AT1G65352, AT2G17060, AT3G47800, AT3G18560,
AT4G16155, CB5-B, FANCM, PTAC4, AT2G17920, AT2G20250, AT1G31990, SETH3, AT3G57680, RTFL17, AT1G56710, SESA5, AT4G03140, BNQ2, AT5G04780, AT1G67750, AT3G45530, AT2G28130, AT1G03220, BT4, AT3G57950, AT3G13227, G3Pp1, AT2G47310, CYCJ18,
ATX1, AT5G01070, MYB59, AT2G28390, AT4G18260, AT1G73490, AT3G52240, TPPD, AT1G75980, AT3G05746, AT5G20045, AT5G07760, AT5G61412, AT2G40290, AT5G44410, PHYLLO, ATTPS6, AT5G46115, AT1G24530, HSC70-1, VAP27-2, MTO1, AT1G26590, GTL1, AT2G17490,
FTSZ2-1, RFC3, TOC64-III, ZIP10, THO1, LFR, TAF4, AT5G06970, AT4G30150, RA-5, AT3G46720, AT4G24160, AT4G32090, AT2G33205, SEC15A, AT4G27300, AT1G65032, WRKY31, AT3G07350, AT2G25015, TES, RPN5B, AT2G08986, AT1G62370, AT1G16800,
AT1G03610, AT5G49500, AT5G10800, eIF6B, AT1G64530, AT2G22200, AT1G54980, AT4G31136, AT5G39370, AT2G05985, AT4G20840, AT5G09560, AT4G19450, AT3G11405, AT1G35830, AT3G27884, AT3G20270, NFD6, AT5G45720, AT3G45210, RXW8, AT4G18596, AT3G14470, AT5G02385, AT3G03960,
AT1G58037, AT3G43400, AT5G19100, AT4G27280, AT4G29070, AT2G02700, AT5G50136, DEG2, LpxA, AT2G24550, AT3G29779, ALDH7B4, AT5G09880, MYB10, OFP14, SWEET2, PUM24, AT2G04620, AT1G60900, AT1G03030, ZIP1, SAMC1, CSD2, SLD5, AFP2,
SLK2, AT1G72416, AT5G33250, AT4G33980, EDA16, AT3G60245, AT5G59650, AT5G05570, ARPC4, HAT2, AT3G18260, RPN1A, CYP86C1, AT1G60110, AT4G10010, AT5G25754, AT1G52320, UBP21, AGL43, AT1G03240, RAD9, MET18, AT2G40802, AT2G19803, AT1G01490,
AT1G20770, ckl4, AT2G41445, AT1G70640, AT1G08940, TAA1, AT5G41774, FUM1, AT5G22355, AT1G03740, AT2G03900, AT5G67455, GRF1, AT5G12340, AT2G28053, VPS9A, BEE1, ILP1, AT1G67890, AT5G25422, EMB2788, AT4G36130, AT5G60400, SCPL15, AT1G71810,
AT2G37470, AT5G10990, CYP715A1, AT1G79630, AT2G37520, AT5G21535, AT5G13400, AT5G67411, AT3G50800, AT1G77170, AT1G19485, AT3G24600, NPSN13, DOT1, SCD1, AT1G06470, AT1G26330, AT2G45320, AT2G31730, ATLIG4, LIP1, AT5G19580, SWI3A, AT5G20840, MIR171b,
HMA1, BPC5, AT5G61520, MUS81, AT3G23860, APG1, AT5G07625, AT1G74410, AT5G55780, NPR4, AT2G28710, AT4G10695, AT5G45180, AT3G08600, AT1G21160, AT1G22330, AT4G12270, AT3G29260, AT2G36280, AT4G14060, AT5G07400, NAC032, PARC6, AT1G43781, SDG25,
IRT3, AT2G28750, BAT1, AT5G35940, AT3G42178, AT1G14340, AT1G16360, AT4G33070, AT4G02100, AT2G20380, AT5G54760, HA4, AT1G43860, AT2G29995, AT2G18690, AT1G15290, NMD3, AT1G27285, CSLA03, AT5G08720, AT4G33920, AT5G19257, AT5G33175, EMB2247, AT3G60650,
AT2G31210, AT4G36850, AT5G11416, AT2G28320, ULI3, OZF2, AT5G58020, MYB43, AT3G03290, RAD50, AT1G61640, AT2G31670, LAG1, PDE318, AT5G39490, NAC047, GOX2, AT3G47965, AT1G65850, AT4G26170, PMSR3, HVA22A, VLN3, NF-YC8, DHAR3,
AT3G13670, AT5G27820, RBP47A, AT5G47530, AT1G73450, PUCHI, AT4G37190, AT4G35110, AT1G75550, RH1, YSL4, ERF7, AT5G50350, PYK10, AT3G25600, AT1G21470, MPK19, CSLC5, AT3G09980, AT4G35500, AT1G36060, ENDO4, AT2G05090, AT5G32103, CYP87A2,
AT3G61700, AT5G13090, AT4G21950, TGA7, AT5G58210, GDPD2, RECQ4A, EXO70H7, AT3G45430, AT5G01849, PEN3, MYB57, AT3G20898, AT1G76400, AT5G09670, AT1G48195, AT3G61090, NUDT21, TCP3, AT3G43826, AT4G14305, NAC6, AT3G16180, AT1G42924, AT2G22400,
AT1G08050, AT5G47510, AT2G36980, AT5G45170, AT1G23150, AT4G36648, AT2G27950, AT5G12310, TAR2, MAK10, AT1G67850, AT3G49030, AT3G01175, CESA10, AT2G22610, MYB37, AT5G07030, AT1G47440, CDC48C, AT1G68568, WRKY62, AT5G10960, AT4G18970, FLA12, AT1G11060,
VHA-A2, AT-IE, TKL, AT3G23600, AT4G39420, CYN, AT1G67690, UCN, AT4G19530, AT1G77820, AT2G17525, AT4G27250, CER10, AT1G13635, AT5G42235, ATVPS33, BHLH92, NRPE3B, AT1G19200, AT1G29420, AT4G31570, AT4G19380, HIR2, AT2G25650, CYP705A12,
CIPK18, PYL10, AT3G25720, BRH1, DOF2, RHD3, AT5G44283, MLO1, AT1G59740, AT1G29720, GMI1, AT1G62695, MYB305, HA2, AT1G62190, MEE9, AT5G58520, AT3G09550, AT5G22555, U1A, GATA1, AT4G09620, AT2G40450, AT1G05280, ELF4,
AT4G06608, AT4G23370, AT1G65370, AT4G02120, HIK, AT5G63490, AT5G12420, CYCD3;1, AT4G14740, AT3G62380, AK-HSDH I, GAMMA-VPE, AT1G80720, RST1, IAA13, SRC2, AT4G26375, SP1L4, TOC64-V, LCR9, GH9B15, AT5G17340, AT2G34670, AT4G28815, AT3G43622,
AT5G10130, HDK, HIR1, AT1G42525, AT4G39860, AT4G08250, IQD29, AT2G28970, AT5G10680, NINJA, AT1G35050, AT4G35120, AT2G16940, AT3G32445, AT5G45410, AT1G10440, AT3G54000, CDKE;1, CRF2, AT5G17820, AT1G05510, AT3G57160, AT3G60380, SPCH, AT3G21320,
PBE1, AT2G16530, AT5G19800, AT4G11440, AT5G54480, AT3G14140, SPDS2, AT5G37150, AT1G21928, AT3G26590, AT3G60897, AT5G43185, AT4G09875, AT1G44830, AT5G63340, AT4G05580, AT3G12730, PIP3, AT4G08510, AT3G21530, AT2G47320, AT3G31970, KAT2, AT2G18530, WRKY18,
AT5G24210, AT4G33230, AT1G67325, PERK12, AT4G33120, AT2G25480, EMB2794, ABCB17, PDCB4, AT5G54720, AT2G24110, AT4G22517, AT4G31330, AT5G58412, AT1G79770, SBPASE, AT5G59940, AT1G53635, SPT1, AT5G12070, AT5G55380, AT2G01130, EBS1, WLIM2b, AT3G51620,
XBAT31, AT3G33030, MYB51, AT5G10010, AT3G18940, CIPK12, MYB111, DAR2, DGAT3, MYB47, BZIP49, AT5G05840, AT2G22790, AT3G46490, P1R1, AT3G53235, AT3G56310, AT2G31345, AT1G35990, AT5G24830, KLCR1, AT1G30016, AT1G52370, MYB73, CDKC2,
RSZ21, RHA1A, UTr7, AT4G11000, AP2, DTX1, SYN2, LCR16, AT1G56630, AT1G65365, BGLU15, AT1G18470, MYB118, AT1G18760, AT2G46420, AT4G04953, ckl3, AT2G40530, AT1G05140, AT1G16000, AT5G16550, AT3G14870, AT4G38940, AT5G35995, AT2G41231,
AT2G24620, PLL1, AT5G18230, ABCG37, TPR5, NTMC2T5.1, AT5G59450, BZO2H3, AT5G62360, GLIP5, AT1G43895, AT5G57330, AT5G10920, AT1G32910, AT1G61475, CBL10, FAR1, P5CS2, AIRP1, AUF1, GLR2.7, AT5G57120, WPP3, SDG37, scpl17,
AT1G28620, AT1G67300, AT4G02450, AT4G03220, AT3G16565, AT2G44420, AT4G32140, MGP, GA2OX8, MIR847, GPAT4, AT2G04480, TPPB, AT1G55090, AT4G15070, CP29, AT5G07580, AT1G02080, AT2G20740, PAP1, AT2G38570, KAI2, AT3G05180, AT3G42646, UKL2,
CAK1AT, AT3G13780, AT4G13630, DBE1, AT5G55460, AT4G27885, AGL61, AT1G16230, AT3G52800, LCR67, AT2G24130, NUDT2, AT3G49744, ABCG22, UBC25, FTRA2, AT5G27930, AT2G21905, AT5G58540, SURF1, AT1G49952, BGAL9, ASPGB1, AT3G43930, PBP1,
AT1G29870, AT2G39980, EDA2, UGT84A2, AT4G03835, AT5G26582, WRKY51, AT2G28540, AT2G24285, AT3G62710, AT4G10820, GATA9, AT4G00200, ENT4, PUM19, AT3G61370, ORP4A, UGE2, AT2G19755, AT3G42180, MC1, AT4G08910, AT1G57580, AT5G65960, AT5G48790,
AT3G48205, AT1G76185, AT1G53285, AT1G17960, AT1G76270, AT5G65300, AT1G09980, NAC049, SUT4, MAX2, AT1G23935, ANNAT3, AT1G14120, AT5G28865, LHCB2.2, AT1G67455, AT1G22810, HA1, AT1G59550, AT1G01840, AT1G55760, PYR1, KASI, AT4G07458, XTH1,
AT3G06090, AT1G23750, AT1G18540, AT2G25482, EFR, AT1G75170, RLP14, AUD1, AT1G69890, AT3G23880, CSR1, AT5G49430, AT2G15325, DYL1, AT5G23665, AT4G31080, AT3G30580, ATATH8, ING1, ROPGEF9, AT3G54400, SRF6, AT1G16640, BT2, AT4G29390,
AT1G17744, AT3G28700, Nek7, PSAL, AT2G35920, RecQl3, AT3G33058, AT3G46360, UMAMIT22, AT4G39780, AT5G12910, AT1G35365, AT5G48110, AT3G26920, AT3G05400, AT5G15220, AT2G07500, ABCB1, AT2G21895, AT3G07260, DHNAT1, GONST2, AT5G15360, AT4G19980, CAT4,
PSD3, AT5G28280, ABIL1, PLA-I{gamma}1, ATERDJ2A, PORB, AT5G50070, XTH33, AT2G30600, AT5G62890, AT2G39560, AT5G02025, AT2G39710, AT3G28280, HA8, AT2G38950, AT5G49780, AT4G02110, TUB8, UFO, AT5G27020, AT4G37440, APL, TCH3, APS1,
AT3G59290, AT1G28700, RLP23, AT4G17370, AT5G46873, EMB1241, AO1, CPK28, AT2G34080, CYP71B14, GAUT12, AT5G08670, AT1G21580, AT4G34810, AT2G16840, AGP20, AT3G58165, AT4G27740, AT1G09625, PHO2, AT1G78020, AT2G31985, LHCB4.2, AT4G39970, AT2G24680,
AT5G41761, HS1, MAP3KA, AT1G35480, AT4G03290, AT5G43710, AT2G01310, AT5G22530, MYB68, AT2G16990, AT3G30835, WOL, NIMIN-2, RALF23, AT1G27020, FAH2, AT3G29620, AT5G42350, VSR6, AT1G10120, AT1G54890, AT5G46970, AT2G41450, AT1G26890, SULTR4;1,
AT2G46630, LBD35, AT2G16890, REV, AT1G50750, UMAMIT12, AT1G78820, AT4G34770, AT3G44740, NSF, LOV1, CPUORF7, HOS3-1, AT2G20210, AT3G43715, AT3G30778, AT4G07933, AT2G25770, AT3G56030, AT1G78200, SGB1, AT3G43730, AT3G07640, AT3G44425, AT4G31360,
AT4G17800, AT4G12640, AT1G29470, BBX31, AT1G14580, CPK27, AT1G68980, RABA4E, AT2G16895, AT4G36150, AT3G54740, AT1G36520, AT2G43240, EBF1, AT3G05390, EMB3147, AT4G31130, MPK18, AT3G24670, AGL82, FUS3, CYP81F2, AT1G69280, AT5G67510, AT5G22930,
AT5G36905, CCB3, AT5G54145, AT5G06670, WAKL10, STK, CYP702A8, AT5G34871, HDG11, AT2G32350, AT2G46250, AT3G23550, HPT1, AT1G05020, HSD3, BCA4, CLE42, AT5G20670, AT2G03470, AT2G34700, AT2G43140, AT3G62970, AT5G49580, AT5G46510, CHAL,
ARG1, AT5G02760, ARI11, AT5G24740, AT5G05400, AT5G60240, AT3G02820, LRR XI-23, AT2G31902, AT3G49080, XLG1, AT3G18773, AT3G58660, AT4G27980, AT1G11700, AT3G15518, LCR47, RPK1, CRT1b, AXR4, AT1G73400, HCT, NAC014, SUMO3, CYP88A3,
SOS1, AT2G20605, AT4G22485, AT3G47230, TPST, AT5G53150, AT4G19150, AT5G03495, AT2G45180, GRF11, RANGAP2, HEB2, AT1G73210, AT1G63340, DPBF2, AT3G03890, AT5G24735, CYP705A18, AT2G28680, AT5G47225, AT2G46640, AT2G18600, GLP10, AT5G09570, AT2G09800,
AT2G38000, SNC4, AT4G15730, AT2G43150, AT4G08455, EXPA5, AT3G08840, AT3G28705, AT3G08620, AT1G71015, AT5G19095, AT2G36950, QS, DREB2A, NLM1, IGPD, YSL7, PMI1, AT1G27530, DET2, ATM, AT3G01810, ARL, AT2G20562, AT5G11680,
AT2G40116, CRK29, CYP94C1, AT5G63168, AT3G24700, AT2G18480, AT1G04430, EARLI1, AT5G10060, AT5G10820, AT4G38545, DEK1, AT2G18910, AT4G13455, PFN2, AT3G45410, AT1G09200, GH9C2, AT5G45960, MEE3, AT4G14380, CRK15, MED19A, AT2G05910, SPL14,
AT3G03670, AT5G37790, RLP9, AT4G27090, AT4G34450, SWA1, AT4G34760, AT1G20230, AT5G01170, AP19, AT1G56030, AT5G03500, XRCC2, AT1G21630, AT3G13990, AT2G24240, AT1G20390, AT5G25451, AT5G05890, CYP76C2, AT1G06060, AT3G30705, scpl48, AT2G04795, AT4G01200,
AOX1D, AT4G24070, AT1G03590, AT1G34220, FAD5, AT1G49370, AT1G55100, PTAC7, AT3G52950, AT2G40390, AT4G32930, AT3G12320, SCRL20, ARO3, AT5G05282, BSH, ATA27, AT1G01440, AT2G22426, AT5G11960, AT4G02190, AT5G65740, ACS5, VPS15, AT2G28220,
AT1G42430, AT3G59850, AT4G23870, SWEET11, AT1G77932, AT4G09150, AT2G46380, RRA2, AT1G70400, RL4, ABAP1, RNEE/G, PUM5, FTIP1, AT2G31540, PANB2, CNGC12, PKDM7D, AT4G02170, PREP1, AT4G13970, ESB1, AT5G28610, TGA6, SPY,
GATA3, FBH2, AT4G36140, AT2G11950, TIM, SQD1, AT2G19550, AT1G06830, FAF1, 2-Cys Prx B, AT5G20160, AT1G77138, AT2G22280, AT4G29905, AT1G16510, AT4G32820, ACS7, AT1G68710, AT4G34220, AT3G56670, AT4G13030, MKK10, AT3G22540, AT5G44990, RECQL2,
AT3G01730, AT5G64430, AT3G61500, AT5G59613, EMB2799, AT3G28350, AT5G56850, AT2G43255, AT2G19940, AT5G14360, AT2G31100, AT3G61010, AT4G31830, TSO1, AT5G13620, AT2G27680, GLU2, SRO5, AT1G59880, AT3G10120, AT3G54060, AT5G04310, AT3G48640, AT1G01640, AT5G33436,
GA3OX1, AT2G05410, AT1G21350, AT1G22060, CDG1, AT5G01200, AT3G23530, AT3G26730, AT5G27095, COB, SOS3, GSK1, RUL1, EMB2083, PROPEP6, RHON1, AT3G46240, AT5G28790, STY2, AT3G23300, AT2G34840, AT5G03837, ETR2, AT1G78250, AT5G36270,
AT2G34310, AT2G09992, STL2P, CBF2, HB51, PCK2, WAT1, PAP16, AT2G10965, AT5G39730, CTC1, VPS35B, LOX4, AT3G09120, AT2G39445, TOC34, AT4G26910, SKS2, AT1G09026, AT5G37320, ZCF37, AT4G24170, RRP41, ERF2, MLO3,
AT4G30600, AT2G19050, AT3G29420, AT3G46310, DRIP1, AT3G52527, STOP1, AT5G37030, AT5G08480, AT1G20880, AT2G44600, AT5G02860, AT2G44830, AT3G05640, AT1G35612, PRT1, AT4G33770, AT5G05450, AT3G62270, GDH1, AT2G31271, AT2G23300, AT4G04300, AT5G20820, AT5G14690,
SOB3, AT4G35837, GXM2, AT5G33399, AT3G27325, AT2G18970, AT5G38040, HR4, ICK1, ALF4, AT5G66890, AT1G36210, AT2G01560, AT5G36100, AT1G79600, AT2G32200, AT1G45180, AT3G14200, COBL1, NRT1.1, EMB2816, CA1, CDSP32, GA3OX3, DREB26,
PUP11, AT5G53410, AT5G28635, NADK2, AT2G27280, AT2G24280, AT4G11990, AT5G04120, HSFA2, AT5G57460, IBS1, ETR1, AT2G45340, AT3G08930, AT1G27008, PIP1;4, AT2G47670, AT5G53850, AT1G52100, ABCG34, AT1G52450, D6PKL2, AT5G61990, CVP2, LIG1,
ABCI14, AGL79, PHOS34, KCS12, AT4G38410, AT5G35737, AT4G31310, PIRL4, AT5G51150, AT4G12580, AT5G11420, MAM1, AT2G14930, AT3G49490, AT3G49400, AT1G04380, DWA2, AT3G18770, AT1G02190, AT1G73950, AT1G62010, AT3G23420, AT3G19870, AT4G19190, ARF19,
AT2G39360, AT5G20030, AT3G15740, LACS6, AT5G56560, CYP707A3, AT3G46860, AT5G06980, AT1G49490, AT2G15640, SPL7, ATG18B, STIPL1, AT5G48460, AT1G37000, AT4G40070, AT3G17830, AT5G47060, AT2G11670, AT5G44350, ATSERAT3;1, NEK6, AT1G48870, AT2G13125, AT1G70740,
AT3G63040, AT2G40860, NAC024, ALA3, EXL2, XCP2, PP2-A13, QQT1, MC6, AT5G17080, AT5G27830, AT5G28040, AT3G60060, MIR414, AT2G39805, EDA12, AT1G33480, AT1G12423, AT5G66770, AT1G21830, PLAT3, AT4G33110, AT4G04880, GTR2, ABCC11,
AT2G07791, WRKY21, AT5G60350, AT5G36980, AT2G42950, AT2G19700, AT5G41140, AL5, AT2G31810, GSL04, AT1G38140, AT2G40110, MTR4, AT5G61680, AT3G22570, RWA3, AT3G08530, AT3G49190, AT3G51760, FAF2, AT3G11385, AT4G33145, Mfl1, AT2G01023, AT1G04670,
AT3G18280, AT4G16807, PCK1, AT4G11900, AT5G15845, AT2G15360, AT1G71110, AT5G54950, AT5G36200, AT5G01910, AT5G38170, AT1G15490, ATHB54, AT4G22430, FRA3, AT3G51075, SWC2, CKX3, AT2G14110, AT3G26850, AT1G25240, HIPL2, UGT73C7, AT2G03940, RMR1,
AT1G03260, PGP1, AT1G13390, AT3G60700, PID2, AT5G65760, OFP3, SSI2, PEPR2, AT4G25600, AT4G16490, AT1G51980, UVR8, AT5G60930, AT4G18520, ABCG16, AT2G32580, AT1G22100, AT5G22760, RKD1, AT1G17200, AT5G38180, PAP8, AT5G01860, ARK2,
AT5G13225, PSBW, AGD2, AT4G14370, AT3G25221, AT5G60750, ABCG25, TAFII59, DiT2.2, AT2G33520, AT3G08520, AT1G05575, EXPA16, AT3G62120, AT2G29654, AT1G30720, AT1G30190, AT1G49310, PBC2, AT2G20350, AT4G02650, At17.1, AT1G19260, CSN5A, GSL11,
AT1G06580, AT5G14495, AO, AT3G56080, AT4G04375, CHX21, AT5G20550, HAL3A, AT2G27770, AT5G23110, AT2G42060, AT2G39490, NAC080, CYP89A5, MYB122, LCR61, UGT74B1, AT1G14590, Tudor1, AT3G43050, AT4G21420, AT3G25990, XTH15, AT4G39675, AHG2,
PRA1.G2, AT2G06045, ESD4, AT4G05071, AS2, CRK30, SWEET10, ROPGAP3, BG3, YAK1, AT1G07901, AT5G32470, AT4G34310, ECT8, AT4G23760, AT3G17261, HB-1, AT3G47980, AT5G64650, XIA, AT5G01050, AT3G46600, AT4G36560, DEG14, AT5G52850,
EDA10, AT1G01730, AT3G28520, AT5G65040, AT5G38710, AT2G45040, TRN1, AT5G62910, AT2G01460, AT1G10340, EDA39, HTA2, BCCP2, EXO70D2, RH36, ERF8, 4CL2, AT4G34975, AT1G56140, AT3G05260, NUDT22, CYP71A12, AT3G07510, AT1G54610, AT1G45231,
NMNAT, AT3G58570, AT5G60700, AT2G19740, AT4G19220, AGP10, DEG15, DIM1A, SUP, PUR5, CLE25, CSN6B, AT3G15960, TRFL4, AT2G33250, CEP2, AT3G62570, AT5G26220, AT5G41420, AT2G21360, SIP2, VAB2, AT3G07568, AT4G07521, IPT1,
AT3G11415, AT3G48745, AT1G02300, AT1G24265, CPN20, AT1G80980, AT1G07135, AT5G10504, MYB56, AT5G56200, AT4G14980, MUG2, AT3G54070, YUC5, FUT9, AT2G32110, MUG7, AT3G26612, AT2G47790, AT4G17670, AT3G48140, AT1G04720, AT3G15130, AT1G73740, PHT1;7,
AT1G80020, AT5G13940, MEE13, AT3G54830, AT5G22580, DIN11, AFB3, AT2G41890, ERF73, AT1G60570, AT5G59350, AT1G06420, MCM4, AT5G06805, NMT2, AT5G56050, AT2G24760, AT4G15430, STY17, AT4G30640, AT1G78210, AT3G03040, AT2G01100, AT2G28280, AT2G25790,
AT2G27420, AT5G26330, RRS1, AT1G42700, ATK1, AT3G17265, PMEI5, PAO5, sks14, AT3G19690, APC2, AT3G57810, AK-HSDH II, CER1, AT4G23050, AT2G14255, CYP96A11, AT1G35350, GDU1, AT1G61970, ILL5, AT3G42837, AT2G02680, BEL1, TGA10,
AT4G15590, AT5G18940, AT1G34110, TLP9, NAKR3, TRM23, ERD6, AT1G09170, HB34, AT2G27500, LECRKA4.3, ABCG4, MYB40, NADP-ME4, AT3G13030, AT3G23950, ERD15, MCT1, AT5G24230, XTH16, AT5G28655, AT1G34340, OPT1, AT3G22421, AT2G30650,
AT5G46040, UBP9, AT1G10400, AT4G14720, AT1G63820, AT1G78790, FUS6, AT2G21570, AHP4, AT3G28850, PUB22, SNG1, CKA3, UBP14, IPT4, ZIP12, AT3G50230, AT5G63940, LAS1, AT2G35075, NRT2.7, AT4G16444, AT1G50580, AT5G38010, AT5G51670,
ATK5, AT3G19550, AT2G32240, QWRF4, AT3G10320, CRK8, RPA1A, AT4G35510, AT5G19210, DEAR2, WRKY41, AT5G23280, AT1G01930, AT5G50220, PIP2A, AT3G12915, AT4G17486, AT4G12210, AT4G17470, RTM2, BSK3, AT4G03965, AT1G78265, AT3G21460, AT3G45730,
NTMC2T4, AT1G51720, AT1G29880, Cand1, AT2G04047, RSR4, AT2G21930, RPS10B, GPK1, DDB1A, WRKY59, AT4G33890, AT3G50130, AT3G04850, OVA5, AT5G12323, WUS, AT5G49990, AT3G60647, UBC31, AT4G34272, AT1G64850, MIR156a, AT5G26760, AT2G05760,
AT5G48440, AT1G07210, AT4G34750, AAR3, AGP31, ABCB16, PRXR1, AT1G30090, AT3G11000, AT2G05020, AT5G35205, AT2G19730, AT3G47490, AT5G16200, AT4G23030, AT4G28000, MYB63, AT5G55690, AT3G52260, AT4G04680, CYCD5;1, AT2G05420, DAR3, RBCS2B, AT2G36480,
AT2G13900, PYD1, AT5G04650, UPS1, AT3G49630, TRM21, MC4, MAPKKK13, AK3, AT3G46370, AT5G46270, TCP2, AT2G46320, AT4G39720, PIP5K9, AT2G16490, CRK3, AT1G28240, GulLO6, HHP1, AGL56, AT5G27990, TUB5, AT3G57710, ACX4,
AT5G28920, AT3G59180, ABO5, LCR82, AT2G05580, AT5G45060, AT1G27490, SULTR3;1, AT5G20560, AT4G07408, AT3G47875, DLAH, MUM2, TED3, RCD1, ALPHA-VPE, AT1G33817, AT3G52905, AT3G32387, VAR1, NOA1, AT5G43065, AT4G36052, AT5G08400, ftsh3,
AT3G45851, GAUT9, AT4G08450, FBH3, AT3G19020, AT5G27750, AT5G25840, KT2/3, AT4G03443, PYL4, AT4G17310, EDA36, PSD2, HSFA7A, MIR172d, AT4G21970, AT2G42290, AT3G30718, AT2G12470, SHOC1, AT3G43710, AT1G20990, FLA14, AT4G10950, BKI1,
RDUF2, NAGS1, LCR40, PGSIP1, AT1G04900, AT1G03760, AT3G27490, RBOHB, AT4G27660, AT1G35880, AT1G71420, AT3G11210, AT5G49840, AT1G28510, AT3G30190, AT5G40620, AT4G22770, AT1G19115, AT2G05715, AT5G05430, AT5G60610, RD19, AT4G04404, BBX21, AT3G32040,
AT5G13590, ABCG2, AT2G28315, INT4, AT1G11170, AT3G62040, MIR169d, AT5G61890, AT3G09930, AT5G20050, AT1G62480, AT5G12010, PEX6, AT5G17850, AT3G08570, RLP22, AT1G65830, AT5G22610, CAT8
